GO term: negative regulation of blood vessel endothelial cell migration
Species: Macaca mulatta
Database: Gene Ontology annotations
Description: Any process that stops, prevents, or reduces the frequency, rate or extent of the migration of the endothelial cells of blood vessels.
Identifier: GO:0043537
Synonyms: down regulation of blood vessel endothelial cell migration; down-regulation of blood vessel endothelial cell migration; downregulation of blood vessel endothelial cell migration
Parent terms: is a negative regulation of endothelial cell migration; is a regulation of blood vessel endothelial cell migration
Regulates: negatively regulates blood vessel endothelial cell migration
Child terms with annotated genes: negative regulation of cell migration involved in sprouting angiogenesis (11)
Aspect: biological process
Evidence codes: IEA electronic annotation; ISS sequence or structural similarity

Genes annotated directly (1):
- TGFB1 (transforming growth factor beta 1): involved in, IEA; ISS

Genes annotated directly: involved in, IEA (13):
- TNF (tumor necrosis factor)
- THBS1 (thrombospondin 1)
- MEF2C (myocyte enhancer factor 2C)
- ACVRL1 (activin A receptor like type 1)
- VASH1 (vasohibin 1)
- ANGPT4 (angiopoietin 4)
- GADD45A (growth arrest and DNA damage inducible alpha)
- APOE (apolipoprotein E)
- MECP2 (methyl-CpG binding protein 2)
- RGCC (regulator of cell cycle)
- JUP (junction plakoglobin)
- ATP2B4 (ATPase plasma membrane Ca2+ transporting 4)
- ANGPT2 (angiopoietin 2)

Further genes annotated to more specific terms (10):
MMRN2, MEOX2, NOTCH1, TBXA2R, DLL4, HDAC5, KLF4, SPRED1, CARD10, PDCD10
